methylosome
Mus musculus, Gene Ontology annotations

A large (20 S) protein complex that possesses protein arginine methyltransferase activity and modifies specific arginines to dimethylarginines in the arginine- and glycine-rich domains of several spliceosomal Sm proteins, thereby targeting these proteins to the survival of motor neurons (SMN) complex for assembly into small nuclear ribonucleoprotein (snRNP) core particles. Proteins found in the methylosome include the methyltransferase JBP1 (PRMT5), pICln (CLNS1A), MEP50 (WDR77), and unmethylated forms of SM proteins that have RG domains.

Identifier: GO:0034709
Synonyms: 20S methylosome; 20S methyltransferase complex
Parent terms: is a methyltransferase complex; part of cytoplasm
Aspect: cellular component
Evidence codes: IBA biological aspect of ancestor; IEA electronic annotation; ISO sequence orthology; ISS sequence or structural similarity

Genes annotated directly (7):
- Clns1a (chloride channel, nucleotide-sensitive, 1A): part of, IEA; ISS; ISO
- Coprs (coordinator of PRMT5, differentiation stimulator): part of, ISO
- Riok1 (RIO kinase 1): part of, IEA; ISO
- Snrpb (small nuclear ribonucleoprotein B): part of, ISS; IEA; ISO
- Snrpd2 (small nuclear ribonucleoprotein D2): part of, ISS; IEA; ISO
- Snrpd3 (small nuclear ribonucleoprotein D3): part of, ISS; IEA; ISO
- Wdr77 (WD repeat domain 77): part of, ISS; IBA; IEA; ISO

Genes annotated directly: part of, ISS; ISO (7):
Erh, Prmt1, Prmt5, Snrpd1, Snrpe, Snrpf, Snrpg
